microRNA set: MIR390
Species: Arabidopsis thaliana
Database: miEAA, miRBase Family precursor

microRNAs (2):
- ath-MIR390a
- ath-MIR390b
